Organism: Mus musculus
Source: Mouse Genome Informatics, Mammalian Phenotype annotations of single-gene genotypes

Genes whose perturbation gives this phenotype (77):
- Barx1 (BarH-like homeobox 1): Barx1<tm1Shiv>/Barx1<tm1Shiv> PMID:15809042
- Slfn14 (schlafen 14): Slfn14<em1(IMPC)Tcp>/Slfn14<em1(IMPC)Tcp>
- Ifit3 (interferon-induced protein with tetratricopeptide repeats 3): Ifit3<em1(IMPC)Tcp>/Ifit3<em1(IMPC)Tcp>
- Fhip1b (FHF complex subunit HOOK interacting protein 1B): Fhip1b<em1(IMPC)Tcp>/Fhip1b<em1(IMPC)Tcp>
- Kl (klotho): Kl<m1Anu>/Kl<m1Anu>
- Myo6 (myosin VI): Myo6<em1(IMPC)Tcp>/Myo6<em1(IMPC)Tcp>
- Ulk4 (unc-51-like kinase 4): Ulk4<tm1a(KOMP)Wtsi>/Ulk4<tm1a(KOMP)Wtsi> PMID:27445138
- Gdf11 (growth differentiation factor 11): Gdf11<tm1Sjl>/Gdf11<tm1Sjl> PMID:15548585
- Tmem209 (transmembrane protein 209): Tmem209<em1(IMPC)Tcp>/Tmem209<+>
- Sufu (SUFU negative regulator of hedgehog signaling): Sufu<tm1b(KOMP)Wtsi>/Sufu<+>
- Cox20 (cytochrome c oxidase assembly protein 20): Cox20<em1(IMPC)Tcp>/Cox20<+>
- Fbxw20 (F-box and WD-40 domain protein 20): Fbxw20<em1(IMPC)Ccpcz>/Fbxw20<em1(IMPC)Ccpcz>
- Tff1 (trefoil factor 1): Tff1<tm1Mrio>/Tff1<tm1Mrio> PMID:8824193
- Smad1 (SMAD family member 1): Smad1<tm2Sor>/Smad1<tm2Sor> PMID:15198985
- Clcnkb (chloride channel, voltage-sensitive Kb): Clcnkb<em1(IMPC)Mbp>/Clcnkb<em1(IMPC)Mbp>
- Pdx1 (pancreatic and duodenal homeobox 1): Pdx1<tm1Cvw>/Pdx1<tm1Cvw> PMID:8631275; Pdx1<tm2Cvw>/Pdx1<tm2Cvw> PMID:8631275
- Rdh10 (retinol dehydrogenase 10 (all-trans)): Rdh10<tm1.1Ics>/Rdh10<tm1.1Ics> PMID:21930923; Rdh10<tm2Ics>/Rdh10<tm2Ics> PMID:21930923
- Rel (Rel proto-oncogene, NFKB subunit): Rel<tm1Brv>/Rel<tm1Brv> PMID:9529314
- Rab39b (RAB39B, member RAS oncogene family): Rab39b<em1(IMPC)Tcp>/Y
- Sox2 (SRY (sex determining region Y)-box 2): Sox2<tm1Lpev>/Sox2<tm3Lpev> PMID:17015430; Sox2<tm1Lpev>/Sox2<tm2Lpev> PMID:17522155; Sox2<tm2Lpev>/Sox2<tm3Lpev> PMID:17522155; 1 more
- Rnf135 (ring finger protein 135): Rnf135<em1(IMPC)Tcp>/Rnf135<em1(IMPC)Tcp>
- Pdcd6ip (programmed cell death 6 interacting protein): Pdcd6ip<em1(IMPC)Mbp>/Pdcd6ip<em1(IMPC)Mbp>
- Pdgfra (platelet derived growth factor receptor, alpha polypeptide): Pdgfra<tm12.1Sor>/Pdgfra<+> PMID:19217431; Pdgfra<tm13.1Sor>/Pdgfra<+> PMID:19217431
- Mycn (Mycn proto-oncogene, bHLH transcription factor): Mycn<tm1Knd>/Mycn<tm1Knd> PMID:8404543
- 1700034E13Rik (RIKEN cDNA 1700034E13 gene): 1700034E13Rik<em1(IMPC)Mbp>/1700034E13Rik<em1(IMPC)Mbp>
- Baz1a (bromodomain adjacent to zinc finger domain 1A): Baz1a<tm1b(EUCOMM)Hmgu>/Baz1a<tm1b(EUCOMM)Hmgu>
- Gnptab (N-acetylglucosamine-1-phosphate transferase, alpha and beta subunits): Gnptab<em1(IMPC)Mbp>/Gnptab<+>
- Snx10 (sorting nexin 10): Snx10<tm1a(EUCOMM)Raba>/Snx10<tm1a(EUCOMM)Raba> PMID:25811986
- Rufy3 (RUN and FYVE domain containing 3): Rufy3<tm1b(EUCOMM)Hmgu>/Rufy3<+>
- Slc29a3 (solute carrier family 29 (nucleoside transporters), member 3): Slc29a3<em1(IMPC)Mbp>/Slc29a3<em1(IMPC)Mbp>
- Ppfibp2 (PTPRF interacting protein, binding protein 2 (liprin beta 2)): Ppfibp2<em1(IMPC)Tcp>/Ppfibp2<em1(IMPC)Tcp>
- Ptp4a2 (protein tyrosine phosphatase 4a2): Ptp4a2<em1(IMPC)Tcp>/Ptp4a2<em1(IMPC)Tcp>
- Rnf144a (ring finger protein 144A): Rnf144a<em1(IMPC)Tcp>/Rnf144a<em1(IMPC)Tcp>
- Slc12a5 (solute carrier family 12, member 5): Slc12a5<em1(IMPC)Mbp>/Slc12a5<+>
- Percc1 (proline and glutamate rich with coiled coil 1): Percc1<tm1.1Lap>/Percc1<tm1.1Lap> PMID:31217582
- Trh (thyrotropin releasing hormone): Trh<em1(IMPC)Tcp>/Trh<em1(IMPC)Tcp>
- Tspan32 (tetraspanin 32): Tspan32<em1(IMPC)Mbp>/Tspan32<em1(IMPC)Mbp>
- Il6st (interleukin 6 signal transducer): Il6st<tm1Ern>/Il6st<tm1Ern> PMID:12219085
- Pabir2 (PABIR family member 2): Pabir2<em1(IMPC)Ccpcz>/Y
- Dync2i1 (dynein 2 intermediate chain 1): Dync2i1<em1(IMPC)Tcp>/Dync2i1<+>
- Agpat2 (1-acylglycerol-3-phosphate O-acyltransferase 2): Agpat2<em1(IMPC)Ccpcz>/Agpat2<+>
- Mllt6 (myeloid/lymphoid or mixed-lineage leukemia; translocated to, 6): Mllt6<em1(IMPC)Tcp>/Mllt6<em1(IMPC)Tcp>
- Nme2 (NME/NM23 nucleoside diphosphate kinase 2): Nme2<tm1.1(KOMP)Vlcg>/Nme2<tm1.1(KOMP)Vlcg>
- Dnase1l2 (deoxyribonuclease 1-like 2): Dnase1l2<tm1.1(KOMP)Wtsi>/Dnase1l2<+>
- Krt5 (keratin 5): Krt5<tm1Tmm>/Krt5<tm1Tmm> PMID:11408584
- Sec24d (SEC24 homolog D, COPII coat complex component): Sec24d<em1(IMPC)Rbrc>/Sec24d<+>
- Foxl1 (forkhead box L1): Foxl1<tm1Khk>/Foxl1<tm1Khk> PMID:9203584
- Nucks1 (nuclear casein kinase and cyclin-dependent kinase substrate 1): Nucks1<tm1b(EUCOMM)Hmgu>/Nucks1<tm1b(EUCOMM)Hmgu>
- Pck2 (phosphoenolpyruvate carboxykinase 2 (mitochondrial)): Pck2<em1(IMPC)Tcp>/Pck2<em1(IMPC)Tcp>
- Amelx (amelogenin, X-linked): Amelx<em1(IMPC)Ccpcz>/Y; Amelx<em1(IMPC)Ccpcz>/Amelx<em1(IMPC)Ccpcz>
- Pals2 (protein associated with LIN7 2, MAGUK family member): Pals2<em1(IMPC)Rbrc>/Pals2<em1(IMPC)Rbrc>
- Gabpb2 (GA repeat binding protein, beta 2): Gabpb2<em1(IMPC)Tcp>/Gabpb2<em1(IMPC)Tcp>
- Tecr (trans-2,3-enoyl-CoA reductase): Tecr<em1(IMPC)Rbrc>/Tecr<+>
- Ranbp17 (RAN binding protein 17): Ranbp17<em1(IMPC)Tcp>/Ranbp17<em1(IMPC)Tcp>
- Rnase13 (ribonuclease, RNase A family, 13 (non-active)): Rnase13<em1(IMPC)Mbp>/Rnase13<em1(IMPC)Mbp>
- Gars1 (glycyl-tRNA synthetase 1): Gars1<em1(IMPC)Tcp>/Gars1<+>
- Rnase6 (ribonuclease, RNase A family, 6): Rnase6<em1(IMPC)Tcp>/Rnase6<em1(IMPC)Tcp>
- Cxadr (coxsackie virus and adenovirus receptor): Cxadr<em1(IMPC)Mbp>/Cxadr<+>
- Fgfr2 (fibroblast growth factor receptor 2): Fgfr2<tm1.1Dsn>/Fgfr2<tm1.1Dsn> PMID:10631169
- Slc36a1 (solute carrier family 36 (proton/amino acid symporter), member 1): Slc36a1<em1(IMPC)Tcp>/Slc36a1<+>
- Erlin1 (ER lipid raft associated 1): Erlin1<em1(IMPC)Tcp>/Erlin1<em1(IMPC)Tcp>
- Wasf2 (WASP family, member 2): Wasf2<em1(IMPC)Rbrc>/Wasf2<+>
- Xaf1 (XIAP associated factor 1): Xaf1<em1(IMPC)Mbp>/Xaf1<em1(IMPC)Mbp>
- Pramel12 (PRAME like 12): Pramel12<em1(IMPC)Mbp>/Pramel12<em1(IMPC)Mbp>
- Smchd1 (SMC hinge domain containing 1): Smchd1<em1(IMPC)Tcp>/Smchd1<em1(IMPC)Tcp>
- Mcoln1 (mucolipin 1): Mcoln1<tm1Asoy>/Mcoln1<tm1Asoy> PMID:21111738
- Pyroxd1 (pyridine nucleotide-disulphide oxidoreductase domain 1): Pyroxd1<tm1b(KOMP)Wtsi>/Pyroxd1<+>
- Fgf20 (fibroblast growth factor 20): Fgf20<em1(IMPC)Ccpcz>/Fgf20<em1(IMPC)Ccpcz>
- Hes1 (hes family bHLH transcription factor 1): Hes1<tm1Fgu>/Hes1<tm1Fgu> PMID:10615124
- Plg (plasminogen): Plg<tm1Jld>/Plg<tm1Jld> PMID:7705657
- Bud13 (BUD13 homolog): Bud13<em1(IMPC)Ccpcz>/Bud13<+>
- Dpyd (dihydropyrimidine dehydrogenase): Dpyd<tm1b(KOMP)Wtsi>/Dpyd<tm1b(KOMP)Wtsi>
- Tff2 (trefoil factor 2 (spasmolytic protein 1)): Tff2<tm1Tcw>/Tff2<tm1Tcw> PMID:11805131
- Mmp2 (matrix metallopeptidase 2): Mmp2<em1(IMPC)Mbp>/Mmp2<em1(IMPC)Mbp>
- Upf3b (UPF3 regulator of nonsense transcripts homolog B (yeast)): Upf3b<em1(IMPC)Tcp>/Upf3b<em1(IMPC)Tcp>
- Atp4a (ATPase, H+/K+ exchanging, gastric, alpha polypeptide): Atp4a<m1Btlr>/Atp4a<m1Btlr> PMID:21976678; Atp4a<tm1.1Ocalv>/Atp4a<tm1.1Ocalv> PMID:27491072
- Rttn (rotatin): Rttn<em1(IMPC)Tcp>/Rttn<+>

Further genes annotated to more specific terms (162):
Kcnq1, Spdef, Daw1, Cfc1, Mbd4, Irag1, Tns3, Fut1, Gpx7, Sox11, gpg3, Dema1, Ift122, gpg5, Itpkb, Nkx6-3, Katnal2, Rnf43, Hnf1a, Dhrs7b, Kitl, Pbx1, Ccpg1, Keap1, Gast,
b2b2736Clo, Cldn18, Zic2, Col4a4, Cep135, Pkd2, dde, b2b227Clo, Pkd1l1, b2b2821Clo, Dynll1, Agr2, Sharpin, b2b2059Clo, Neurog3, Tes, gpg4, Invs, Ppt2, Dagla, b2b1291Clo, Tmem67, Dnaaf11, Sst, Enkur,
Pten, gpg2, Pierce1, gpg1, Lhcgr, Ankrd48, lrm2, Men1, Slit3, Tbc1d32, Trim50, Prkg1, Grhl3, Gdnf, A4gnt, Sytl2, Nat8f5, Dnah11, lrm1, Fgf10, Sirt2, Pgc, Ca9, Atp4b, Tgfb1,
Runx3, Shh, Ttc7, Hhip, Inha, Smad4, Erbb3, Chuk, Ctsd, Fermt1, Vsig1, Mmp21, Ahr, Ercc5, Dnah5, Krt4, Megf8, Nudt1, Clec7a, b2b2025Clo, Tmem8b, Sqstm1, Spred2, Trp63, Cyld,
Hrh2, Tctn2, Pax6, Iqgap1, Ccdc39, Atp2a2, Hectd3, Kit, Npr2, Trp53, Wipf1, Ocln, Lzts1, Nfe2l2, Kcne2, Drc4, Sec23b, Gkn2, Rogdi, Pitx2, hph1, Cybb, Zic3, Chrna3, Gata3,
Tpx2, Dcn, Dnaaf4, Slc4a2, Snord116, Nfkb2, Stk11, Dh, Slc26a9, Cntn1, Slc9a4, Sgta, Cited2, Lama3, Cfap45, Ezr, Pepd, Cckbr, Nos1, Gpr39, Slc9a1, Mks1, Foxh1, Slc9a2, Odad2,
Apc, Thbs1, Nodal, Aire, Foxj1, Gucy1b1, Fut7, Dnaaf2, Bhlha15, Ca2, Greb1l, Rag2

Phenotype: abnormal stomach morphology
any structural anomaly of the hollow, sac-like structure of the digestive canal between the esophagus and the small intestine that functions to emulsify food
Identifier: MP:0000470
Synonyms: abnormal gastric morphology
Parent terms: is a abnormal digestive system morphology
Child terms with annotated genes: gastric necrosis (2); small stomach (29); gastric polyps (6); enlarged stomach (27); gastric metaplasia (6); distended stomach (8); increased stomach tumor incidence (15); abnormal stomach fundus morphology (2); abnormal stomach wall morphology (77); abnormal forestomach morphology (4); abnormal stomach pyloric region morphology (12); gastric cyst (3); abnormal stomach mesentery morphology (1); abnormal stomach cardiac region morphology (1); abnormal stomach position or orientation (48); absent stomach (2); abnormal forestomach-glandular stomach junction morphology (1); abnormal stomach glandular region morphology (4)
